Organism: Homo sapiens
Source: miEAA, miRPathDB GO Cellular component mature

microRNAs (2):
- hsa-miR-222-3p
- hsa-miR-328-3p

microRNA set: astrocyte projection
